# middle-aged

Organism: Homo sapiens
Source: Harmonizome dataset Phosphosite Textmining Biological Term Annotations
Set type: biological term
Association: protein-biological term associations by occurrence of biological term in abstracts of publications describing phosphosite on protein
Measurement: association by text-mining

Genes (137):
STAT5A, MAPT, MAP2K1, PRKCD, MIP, KRT8, AKT1, HTT, CDKN1A, MAPK1, CEBPA, RB1, CSNK2A1, H3C1, SYN1, EZR, LCP2, SP1, TRPC4, STAT1, TNNI3, LCN1, MDM2, CDKN1B, FOSB,
EIF4B, ESR1, RAF1, RYR2, HTRA2, CDK2, LAT, TH, MTOR, CD22, NEFL, BAD, SNCA, FSCN1, LIPE, HSPB1, TRPV5, RPS6KB1, CRYAB, SSB, CDK1, INSR, MET, PDGFRA, CAMK2A,
ATF2, DCD, NF2, APP, MAP3K7, RET, CTTN, FOXO3, LRRK2, RASSF1, CSNK1A1, EEF2, PAK4, MAPK8, CSF2RB, PLCG1, MAPK14, SMAD3, NOS3, SRC, AR, AHSG, GJA1, TP53, PRL,
ITGB1, MAP3K14, RPS6, EIF4E, JUN, NEDD4L, ACACA, NFKBIA, DSP, GATA1, GSK3A, TARDBP, MAPK9, NPHS1, ABL1, MARCKS, PTPN5, TBC1D4, DCLRE1C, SMAD2, ELF1, PLA2G4A, CFL1, WWOX, EGFR,
APTX, TSC2, LIMK1, STAT3, MYBPC3, PRKAA1, FLI1, FLT3, PLN, ADRB2, EIF4EBP1, FOXO1, MAPK3, DPYSL2, TLR4, ELK1, IKBKB, PTK2B, RELA, ERBB2, GRIN2B, PTK2, FADD, PRKCQ, IRS1,
BCL10, MAP2K2, PPP2CA, GYS1, ACACB, ENO1, GSK3B, GRIA1, JAK1, ATF4, LEPR, ATP5F1B
